Relations of Homo sapiens AKIP1 in curated interaction databases, through Pathway Commons

AKIP1 interacts with BARD1 (BioGRID) [PMID 22990118]; CNOT2 (IntAct/BioGRID) [PMID 26496610]; DDX39A (BioGRID) [PMID 32393512]; ELAVL1 (BioGRID) [PMID 19322201]; FGFR3 (IntAct) [PMID 32814053]; FHL2 (IntAct/BioGRID) [PMID 32296183]; GSN (IntAct) [PMID 32814053]; HMGB1 (IntAct/BioGRID) [PMID 32867128]; MAPK13 (IntAct/BioGRID) [PMID 18230642, 18624398]; MCPH1 (BioGRID) [PMID 29150431]; NLRP12 (IntAct) [PMID 32226298]; POC1A (IntAct/BioGRID) [PMID 26638075, 33961781]; POC1B (BioGRID) [PMID 33961781]; POC5 (IntAct/BioGRID) [PMID 26638075]; PRKACA (BIND/IntAct/BioGRID/HPRD) [PMID 15630084, 18178962]; RELA (BioGRID) [PMID 16998474, 18178962]; RNF2 (IntAct/BioGRID) [PMID 26496610]; S100A9 (IntAct) [PMID 28152021]; SENP8 (BioGRID) [PMID 16998474]; SIRT1 (BioGRID) [PMID 16998474]; SPTAN1 (BioGRID) [PMID 17607528]; TNFRSF1B (BioGRID) [PMID 33961781].